microRNA set: RP5-1057I20.2
Species: Homo sapiens
Database: miEAA, NPInter mature

microRNAs (10):
hsa-miR-10a-3p, hsa-miR-708-3p, hsa-miR-876-5p, hsa-miR-10b-3p, hsa-miR-15b-5p, hsa-miR-424-5p, hsa-miR-28-3p, hsa-miR-3139, hsa-miR-16-1-3p, hsa-miR-3167
